ATR-ATRIP complex
Candidozyma auris, Gene Ontology annotations

A protein complex that contains the protein kinase ATR and ATR-interacting protein (ATRIP) and binds single-stranded DNA; ssDNA binding affinity is increased in the presence of replication protein A.

Identifier: GO:0070310
Parent terms: is a nuclear protein-containing complex
Aspect: cellular component
Evidence codes: IEA electronic annotation

Genes annotated directly (1):
- MEC1 (protein kinase MEC1): part of, IEA
